microRNA set: GO0071480 cellular response to gamma radiation
Species: Rattus norvegicus
Database: miEAA, miRWalk GO mature

microRNAs (2):
rno-miR-92b-3p, rno-miR-25-3p
